# hsa-miR-877-5p (part 1 of 2)

Organism: Homo sapiens
Source: DIANA-TarBase v9

Targets supported by CLASH (11):
AKAP1, ARL2-SNX15, CAMSAP1, ETS2, HAND1, PPIL4, RC3H1, RPS6KB1, TUBA1B, USP30, ZNF174

Targets supported by CLASH, HITS-CLIP, PAR-CLIP (1):
- INPP4A (inositol polyphosphate-4-phosphatase type I A)

Targets supported by CLASH, HITS-CLIP, PAR-CLIP, qCLASH (1):
CCNT2

Targets supported by CLASH, PAR-CLIP (5):
- RPLP1 (ribosomal protein lateral stalk subunit P1)
- MTARC1 (mitochondrial amidoxime reducing component 1)
- ACBD3 (acyl-CoA binding domain containing 3)
- CBL (Cbl proto-oncogene)
- CCND2 (cyclin D2)

Targets supported by CLASH, PAR-CLIP, qCLASH (1):
PI4K2A

Targets supported by CLASH, qCLASH (1):
- TPP1 (tripeptidyl peptidase 1)

Targets supported by Chimeric fragments (3):
GIGYF1, GOLIM4, SKA2

Targets supported by Chimeric fragments, HITS-CLIP, PAR-CLIP (2):
- DYNLL2 (dynein light chain LC8-type 2)
- YOD1 (YOD1 deubiquitinase)

Targets supported by Chimeric fragments, PAR-CLIP (12):
NUCLEOLIN KMT5A HNRNPA0 TPI1 ERO1A STARD7 PHF19 LARP4 UBL3 UBR5 ZNF264 RNF41

Targets supported by HITS-CLIP (303):
GK5 RAD17 ENSG00000282278 PRRC2B SGMS1 EFNA1 SRPK2 TXNIP ARSB NAE1 DLG1 PCDHAC2 RBM17 PCDHA7 IGDCC3 ARL2 SCAF4 MLLT3 RAB3C CAMK1D UBE2J1 DCP1A PML ENSG00000249209 TSC22D1
ATP11C GUCY1A2 DPH2 DNAH9 PRXL2A PANK1 GPR3 F2R GALNT1 PCDHA2 BTBD8 ELP2 LPAR2 RASL11B PTTG1 TRIM39 DOP1B PCDHA13 PTPRZ1 GTF3C2 KBTBD2 TSPYL5 TAF5 HBEGF L2HGDH
TIMM17A LRRC1 SLC22A5 ZDHHC16 SUZ12 DAG1 CIPC SERPINB9 VAMP1 CCNY PCDH19 PIK3R2 CNPPD1 PIP5K1C ENSG00000283761 TENT4B IFT74 CIT FA2H XPC JKAMP KIF1B DUOX2 LMLN UNC5D
RPAIN PCDHA10 RAN CRLF3 PCDHA3 SPECC1L-ADORA2A OSGIN2 DOCK7 AKR1A1 LRIG2 EED EME2 ENSG00000290315 UCP2 UBE4B ANO8 VWA8 RGS17 C6orf62 ARHGAP21 RASGEF1B ENSG00000259529 PPIL6 PCM1 SHH
PCGF6 GTF2H4 RCC1L SWAP70 KNTC1 ECI2 ZNF410 FBXL5 ENSG00000262526 GAB1 TMEM126B ENSG00000268173 RNF139 ABCB10 INHBB PCDHA6 SPTLC1 SNAP91 MAN2A1 EIF2B1 NOAZFP ANKHD1 KAT14 MEIS1 MEX3B
SUV39H1 ARHGAP42 SEC23A PLEKHA3 PCDHAC1 RGPD4 ARIH1 JADE2 SLC25A26 ENSG00000256566 USP51 CSRNP3 STX1B MYLK SHC4 SUV39H2 LUZP1 VPS35L ITGB5 UBE2D4 ECT2 HTATIP2 INTS14 PKIA KDM5A
CILK1 TP53INP2 CDC23 OLFM1 LRPPRC CD24 SPTAN1 SNTA1 SYNRG SPPL2A DNAJB12 SCML2 TBC1D10B DAP3 ALDH5A1 ATAD5 TMEM184B FUT8 GPR39 TBCCD1 ALDH16A1 LRRC7 PRRT1 VLDLR BYSL
ZBTB33 KIAA1217 HADHB PHF21B SH3GL3 ARMCX5 FAT4 KRT19 PI4K2B WNK3 CTNNBL1 ASXL3 PWWP2A SCCPDH AP3M2 BAG2 KANK1 PCDHA11 P3H1 PRPS2 OTUD7A PMPCB PURG TWIST2 PROKR2
MAP2K4 DENND6A ASPNAT NAA35 HSPA4 STX17 H3-3B DROSHA UBXN4 DENND4C DCX FSTL1 TERF1 H1-2 SCN8A AIMP1 KDM2B ENSG00000259522 KIF2A UIMC1 DPYSL3 H2BC6 SLCO3A1 ZBED4 ENSG00000272897
PEX1 ATP13A1 SLC11A2 POLR3H CROT SND1 POLG2 MSH5-SAPCD1 CPSF6 ZFYVE9 HEATR5B CSTF2 WSB1 RSU1 PLK4 AGPAT3 EEF2 ENOPH1 COXFA4 RNF31 PDGFRA PCDHA8 ZBTB11 MCM9 BAZ1A
FUBP1 SHB ENSG00000272772 NCOA2 CTTNBP2 UGCG CLIP4 RSRC2 PRKCA GOLGA7B ATXN7 COL5A2 PIM3 SMPD1 PDE10A POLR3D CBX4 PCDHA1 MYBL1 ZCCHC10 INPP5D LRRC4 HDGFL3 FLRT2 SEC24A
PREX1 TESK1 SNRPB EFNB2 GNPTAB ADAM10 ENSG00000258653 TRAF4 PCDHA5 MAP2 PCDHA12 NT5E USP35 CORO2B GREB1L TOP3A BCAP31 ENSG00000290180 EXT1 GPRASP2 COL8A1 LAMB1 CLPTM1L PCDHA4 ARL6IP1
ZFX SUN1 ARL4D

Targets supported by HITS-CLIP, PAR-CLIP (459):
MSH5, TUBGCP3, PEG10, CTNNB1, RAD23A, LLGL2, ZFHX4, UBQLN1, MACF1, PHAF1, PDIA3, UBE2I, POU2F1, RPS6KA5, INO80D, COPS6, NCOA4, ESYT2, MORF4L2, RAB10, ITPRID2, NT5DC2, PPP4C, ASXL1, ATP6V0B,
LATS1, MYO1B, SHROOM3, RBM3, RBM27, PRKDC, SRCAP, TEX2, LBR, USP38, GDI1, SGK1, JAK1, MAST4, SP4, SET, TBC1D9, GALNT7, SRSF1, NIPBL, YWHAZ, DUSP6, NUDCD3, MYH9, MARF1,
NCOA1, YLPM1, UBE3B, RNF4, ARPC2, FAM168B, ZNF800, ARL8B, FER, COPA, XPO6, GXYLT1, CHD1, TSPYL4, EIF3E, DDX47, SETD5, EFCAB14, ARL3, SYNCRIP, NUP153, COG1, PTAR1, AMBRA1, FBXO45,
QSER1, QRICH1, PPP1R3C, AP2M1, C5orf15, IARS1, VTI1B, MAML1, ATG2B, SPECC1L, RPS6KC1, CKAP5, FAM120A, ADAT1, SHISA5, B4GALT5, GATAD2B, MAP3K1, BCOR, TSC2, RACK1, BIRC6, ENAH, GABARAP, DCAKD,
WAC, BAG6, ITM2B, POLH, YWHAB, YTHDF1, CLINT1, HECTD1, TPR, ANKRD50, ETV5, ZBTB37, NUMA1, ADIPOR2, VGLL4, RHOA, SERINC2, HSP90AA1, TMEM38A, PWP1, BCL2L2, WDR5, KAT6A, CLOCK, BLTP1,
PIP4K2B, FAM222B, CUL4B, GMPPB, ANKRD28, CEP350, ATP1B1, CHST15, TOR1AIP1, MMGT1, OCRL, KPNA6, GNS, ATP2A2, SEC24B, EI24, PLXNA1, IKZF4, SMAD5, SSRP1, GEMIN4, CAP1, NIBAN2, MLLT6, ATP5PF,
NUP155, ADAR, AGO3, PLAG1, PRRC2A, CLCF1, CRYBG1, NCOA7, DMXL2, ULK1, HERC1, ISG20L2, KMT2A, MAF1, RNF19A, ING3, HSP90AB1, CYP1B1, HELZ, MTCH1, NHSL3, E2F8, EMC6, TMEM59, CRKL,
PALS2, EP400, IRS2, ADK, ARHGEF12, NCOR1, ARF1, R3HDM1, UPF1, SMG7, ATP5F1A, MYOF, PCDHA9, NRDC, DDX6, ELAVL1, ALCAM, BLTP2, LPP, DERL1, RAVER2, HEG1, IGDCC4, SMCO4, IRS1,
PDIA6, ADGRL2, ARID1B, ZMYM2, INSIG1, KIF5B, PKM, ACLY, PFAS, SKP1, MTMR9, REV3L, DHCR7, NR4A3, USP9X, SAMD4A, ATXN2L, VPS13D, RFX7, RMND5A, ADGRE5, CAND1, NECTIN3, PTPRF, GOLPH3L,
ATF2, MARK2, CIZ1, PRDM4, SAMD9L, MAN2A2, MYADM, NSD1, ALMS1, ATM, KDM2A, GPX8, YY1AP1, DOCK5, EPC1, M6PR, SLC10A7, PPIG, PCBP1, NUP98, ANKRD17, EWSR1, BICRAL, SPSB1, ATR,
AKAP11, RBM25, PEA15, DHX15, UBE2K, SMARCC2, TEAD3, PLXND1, FNIP2, EHD1, EPS15, LAPTM4A, ZMAT2, AFF4, ZC3H4, TBC1D1, SUMO2, PRR14L, RBM26, TRPC4AP, OPA1, SGPP1, HNRNPK, ATAT1, SEC24C,
UBR4, IPO9, ANKHD1-EIF4EBP3, MAN1A1, RNF213, RBM12, SDCBP, UBAP2L, HDLBP, USP19, SERF2, PEX11B, TET3, KDM3B, SLAIN2, MAPK1, KDM6A, SSH2, HMGA2, PCNX1, RAD23B, UBXN7, GPR161, SDC1, ARFGAP2,
NRBP1, EDEM3, STAT6, TCERG1, XBP1, NFYC, SLC71A1, VPS35, WWC1, EEIG1, LRRC8A, USP7, INSR, UTRN, ALG2, NPTX1, CLPTM1, UBA1, GSK3B, TMEM181, ZNF704, CABIN1, ZNF652, OAS3, RBM33,
ADNP, PEX26, CIAPIN1, AXL, HERPUD1, ZCCHC14, SYT7, TCF3, KANSL1, CELSR3, UBE2G1, KBTBD8, TAOK1, PANK3, NUP188, MRTFB, HNRNPF, RBMS1, USP40, MKNK2, TMEM115, LNPEP, WASL, RREB1, ZBED6,
TBC1D9B, AGO2, PIKFYVE, SIRT1, PICALM, YWHAG, IRF4, TRRAP, PRR3, PRDX1, ARK2N, CANX, PPP3CA, ARCN1, DCAF10, ULBP3, USP5, RNF145, SPTBN1, ZFHX3, RARS1, MET, KREMEN1, TMEM219, BCL7A,
ZNF66, PRPF19, ARF3, ARNT2, ARID5B, URB1, SLC75A1, CLTC, CDK19, LARP1, KRAS, FLNA, LAMB2, ATP8A1, GPATCH2L, SREBF2, THAP1, RANBP2, EID1, UBN1, EDIL3, NUP160, RUBCN, PPP1R15A, ARRDC3,
BRD2, SNRNP200, IRF2, ZFYVE26, CAMSAP2, CSE1L, DICER1, GSK3A, TNRC6B, TMPO, SETX, SQLE, SMG1, CD47, LRP5, NCOR2, GAPDH, FOXP4, UNK, PRRC2C, MTMR4, MAP1B, MT-CYB, PSAP, AGPS,
FAM171A1, KCTD5, LAMC1, ANLN, CYRIB, TAB3, SLC15A4, NCOA5, EGR1, PPA2, AKAP10, ABL1, UBN2, CDC20, YIPF3, ITPR3, MRPL42, GAS2L3, BRWD3, MED13L, MAN1A2, SLC20A1, XPR1, OTUD7B, RPS6KA4,
POM121C, LARP4B, ATP5F1B, EXTL3, IGF2R, KLF12, ATG9A, CELF1, USP10

Targets supported by HITS-CLIP, PAR-CLIP, qCLASH (4):
- FOXM1 (forkhead box M1)
- MT-ND4 (mitochondrially encoded NADH dehydrogenase 4)
- PLP2 (proteolipid protein 2)
- TNPO2 (transportin 2)

Targets supported by HITS-CLIP, qCLASH (4):
APOLD1, EFNA5, IGF2BP2, MT-CO1

Targets supported by PAR-CLIP (3888):
JMJD8, RTF1, TMED10, SLC25A6, SLC38A10, SCFD2, PAK1IP1, C1QTNF12, EXO1, SEC62, NPTXR, ZNF563, RPS6, MCM2, JUND, TRAPPC10, SCYL2, CPEB3, DRAM2, CDK6, LMTK3, UBE2E1, PTPRS, EPHX1, TMED5,
NPR2, LAMC2, MAGEA4, ZNF320, SGSM2, LSMEM1, MICOS10, CREB3L2, KAT2A, GOLGA3, BAG4, SH3RF1, NIPA1, VPS37A, TMEM11, LSM2, IQGAP2, MRNIP, SHANK3, EIF3J, GTF2F1, MAP4K4, KIAA0930, PRSS3, NFIX,
DDX42, CLEC16A, PRR12, MYCL, WIZ, ZNF589, GABRQ, ADCY3, XRCC5, CFAP54, ALKBH5, SLC25A29, PSMB2, IDH3G, LMBR1, RAB11FIP5, TMEM132A, HOMER2, CHAF1A, COL12A1, NDC1, TMEM260, EMD, KLF3, PDSS2,
KHNYN, PBX2, SDC2, PXN, COPZ1, PES1, SORD, CDH24, NUDT19, RAB8B, SLFN11, TOMM5, HIPK1, KCNC3, NR3C1, CLCC1, ZNF496, WBP11, CMC2, NUDCD1, TCF7L1, HSPA5, FGD3, NCSTN, SENP5,
MANBAL, NHLRC3, FIBP, CBARP, AURKA, DAD1, EIF4G2, CNKSR1, RNF185, NXF1, RWDD1, DONSON, MRPL38, CSTF1, SAMTOR, ZBTB6, LYSMD1, SNRPD3, FGD1, ESYT1, ZMIZ1, DAB2IP, ZBTB34, TRAM1, LLPH,
SEZ6L2, CLCN5, SAE1, FZR1, HNRNPL, FN1, PTPN23, RPS6KA3, TRIM8, RYK, TATDN2, SOD1, MTF1, PHLPP2, RAB11FIP2, PMF1, SORBS3, GRAMD1B, SMAD7, USP1, POM121, GCC1, UQCRC1, TMEM230, AMFR,
NIF3L1, ZNF654, SYNJ2BP, PHB1, EXOSC10, RPN1, NR1D1, GBF1, TSN, TIMM10B, ZNF236, MLLT1, DNAJC3, AGFG2, AGPAT5, AC022137.3, KIAA1671, PSMB7, HGS, TAP2, KANSL2, NDUFA2, PPP2CA, TUBB, SHC1,
ERLIN2, LPAR3, RHOC, RASSF6, MCU, SLC27A1, ANTXR1, RHBDF2, ACAT1, CNIH4, PCSK9, PUM2, ERH, LSR, WRAP53, HACD2, RNF126, CCAR2, FSD1, RETREG1, ORMDL3, CD274, SF3A1, BCLAF1, BUD23,
U2AF1L4, EIF1AX, RALGDS, ZWILCH, RAB11FIP1, EGLN3, YME1L1, KPNA1, ADGRG6, DUSP5, ANKRD13C, NCLN, YAF2, TFG, RACGAP1, ELMO2, NUDT16, SLC16A4, POMT2, DAB2, TMEM135, GPRC5A, TXNDC12, WEE1, TMEM87A,
NCAM2, SLC8B1, ZNF689, VIM, SLC35E2B, MAP3K8, SELENON, KDELR2, ALDH18A1, DAGLA, PRKAA1, LACTB2, PLK1, NCAPG, RYBP, ATG7, STEAP4, GON4L, SERTAD1, DOCK6, C5orf22, CLPB, ABCA1, CARS1, POU4F3,
UBOX5, STT3B, FAF2, YIF1A, CCDC97, GPCPD1, MBNL1, NUP42, PEDS1, RER1, MT2A, IST1, INTS1, AHR, SLC35F6, CACFD1, ANKRD52, CRLF1, TFIP11, FAM53C, IGHMBP2, RPS4Y1, USP14, FBXW2, TSPAN3,
PSMB5, TDRD3, SLC49A4, TM9SF3, SLC61A1, SLC5A3, ZNF318, SLC5A6, ACIN1, IPCEF1, MAPKAP1, FBN1, HBE1, RNF11, PDPK1, SUDS3, FHIP2B, STK25, KCNQ3, LRCH4, BRD4, VPS33A, BCL3, ABHD10, BAG5,
HEYL, IL6R, USP39, TAOK2, PHF6, AMN1, EMP1, AMD1, ZNF768, DFFA, INTS5, TRIP13, F2RL1, P2RX4, MCM7, TMEM201, NFXL1, XRN1, NPLOC4, FLAD1, KIAA0040, FADS1, BTD, XYLT1, CDKN1B,
SAMD9, BEND3, GINS1, COQ10B, ARL2BP, SMARCD3, SH3RF2, MAPK1IP1L, ELFN2, PLBD2, ARHGEF3, LSM11, TMEM216, PGAM5, ABCF2, ZNF778, GORASP1, TTC1, CLCN6, CRABP2, FXYD5, VMA21, HECA, ZBTB24, C5orf24,
IFFO2, ETHE1, FRMD6, RBBP9, KPNA5, SYDE2, BCAR1, CNIH1, IPMK, UBE2B, NVL, WDR24, RASA1, PITPNM3, ADD3, IQGAP1, C4orf46, CNOT11, PIGT, EAF1, GLCCI1, PFDN1, BABAM2, FAM76B, ZNF618,
DNAJC2, FAT1, BIRC5, ZNF197, GNA13, FZD3, MRPL10, GTPBP1, ZNF714, SHPK, EXOSC7, PDP1, NEK9, RASAL2, BICRA, PLXNA2, SLCO4A1, PLEKHG3, MEF2D, TRMT2A, NFYB, HIP1, RIMOC1, SEPHS2, KLF16,
BMPR1B, TLCD3A, OTUB1, SREBF1, MRPL19, FBXO10, DCBLD2, GATA2, GPR63, TMEM18, FOXK1, PALB2, NELFB, OTX1, FRS2, IPO5, NFIA, HSD17B10, MTLN, SDR39U1, PI4KA, ARL6IP6, SLC7A6, ZDHHC7, GPRIN3,
ZFP36L1, HSPA8, WLS, HINFP, PRCC, RO60, DHX38, NKRF, MUC5B, ARID4B, LOXL1, POLR2B, TPD52, ZGRF1, NDUFB2, TMEM184C, PTP4A2, LCN2, UTP25, BTBD3, LENG8, IL1RAP, GNA12, ADAMTS1, ZEB1,
NHERF2, SH2D3A, GJB3, KLHL18, WDCP, LRRC8E, PIK3AP1, PPP5C, HP1BP3, USP46, APPL1, PKP3, GPR179, ZC3H3, METTL9, BET1, GABPB1, FXR1, KCTD12, HMGB3, NOP2, CDH1, NXN, GNL3, SETD1A,
PEX6, HOXB9, THEM6, SNRNP48, C2orf81, TBC1D14, ZFY, USP25, ZNHIT6, MLH3, ITGB8, CDK20, BLOC1S6, ABHD4, LHFPL2, RPUSD2, ZNF175, CD109, LARP6, SDHC, PRICKLE3, MED8, GPSM2, CTPS2, EIF3A,
NOA1, KIF24, PATL1, TMEM41A, TNFSF9, ZNF507, LLGL1, MEN1, EGR2, MPDU1, CYP26B1, GDE1, ALG10, TRIOBP, TMEM70, SERBP1, ATXN1, PPM1G, C14orf119, R3HCC1, SDHB, PTMS, CHSY1, TSHZ1, PRR11,
HR, ZCCHC8, GTF3C1, PRSS53, BTRC, ACBD5, DLG5, ZNF276, C2CD5, AKAP5, UTP15, ZNF460, MCM3AP, DAZAP2, NLGN2, RNF169, MOGS, SRBD1, C3, MBTD1, FXR2, NAP1L2, C1orf35, PPIE, ARL15,
RBFOX2, ENO2, DTD2, DIP2B, H4C16, RHOG, AFF1, RAI14, FAM217B, TCF20, LMTK2, MAN2B1, RETREG3, ARL5A, ADAM22, RAB35, NAPB, NCAPD3, SLC30A7, SH3GLB1, AP4S1, POLD1, TARS1, RGS16, ATP1A3,
TNXB, AKAP8L, SIPA1, ZFC3H1, HDGF, VCP, OXR1, ANKRD23, FST, CTHRC1, SPNS3, PIP5K1A, DCAF8, STX5, TRIM13, CDCA3, STOM, TSEN54, IARS2, PSME3, TAB2, RAB1B, EPG5, TNRC6A, RFC1,
BCCIP, TRIM24, CEBPD, SMARCD1, G3BP2, NAV2, SMCR8, ACTR1A, CARD8, EHD2, SPATS2, TRMT10C, TSC22D4, CHMP2A, UBE2V2, ANAPC5, DUSP14, ELK1, MMP9, TPCN1, DDAH1, ACADVL, TMEM167A, SLC4A2, VARS2,
NID1, VPS52, PLEKHG6, NHS, RPL19, SFT2D2, PWWP3A, TGOLN2, SURF4, OSBPL3, FOXJ2, CAD, EVI5L, EIF2B5, MRPS9, RBPMS, CAMK2D, CFLAR, RSRC1, ZNF596, MIMS1, ANAPC16, TNRC18, BRI3BP, FGF18,
DCAF12, FNTB, DSC2, DCUN1D1, KPNA3, ZBTB38, DECR1, AMMECR1L, RBBP4, TMA16, CEP152, COQ5, CHTF8, VAMP2, RNF26, SLC25A48, ZBTB25, PPP1R12A, FADS3, USF3, RNF34, CENPF, SDHD, GFOD1, SOD2,
FBXW11, ASH1L, HM13, CDV3, H4C9, IGFBP2, DNAJC16, DPAGT1, NAA10, SMAD2, PIK3C2B, NPEPPS, RELA, NFYA, PDCD1LG2, SIX2, ZFAND4, SESN2, UBL7, UBA2, YPEL5, DCTN5, FAM219A, NPHP3, RRAS2,
KIAA2013, SMO, ICMT, VAMP7, ITPKB, PPP1R2, SLF2, CADM1, SLC6A9, ARFGEF3, INCENP, VPS13B, GAA, NIP7, DHX36, EPHB2, CENPK, DDR1, ZSCAN29, CCT6A, TUBA1C, TUT1, ABL2, LSM14B, TUBG1,
FGFR1OP2, CHIC1, NACC2, RETREG2, TRIM25, PTEN, TNNI3K, RNF121, TOB1, SIGMAR1, CAPN15, PCGF2, MARK3, SH2D5, CLDN4, TMEM170A, FBXW5, STX12, MNT, MICAL3, SANBR, SRSF11, ARL5B, PPFIA3, MANEAL,
RABGEF1, CEBPB, ECE1, BLTP3B, RGS1, NEDD1, TRAM2, CTDNEP1, TRIM33, CHD7, NOL4L, TMEM259, LCOR, GRB2, ITGA2, LOC128125822, UTP4, TMEM205, ENSG00000260272, YIPF2, COX8A, MRPL43, DERL2, SBNO1, ZC3H7B,
XRN2, EDC4, BSDC1, RNFT2, MINDY1, ZFYVE28, MTMR14, DRAP1, PAK2, SKA1, LONP1, RNASEK-C17orf49, KAT5, PFKFB2, SESTD1, CRTC3, RNF111, KCNJ14, ARFIP2, IGSF3, COQ2, POLR1E, TM2D3, PLAAT4, OAZ3,
GNL1, ERAP2, FAM234B, CASP8AP2, LETM1, TIAL1, CORO1B, CD2AP, ASL, INIP, CREB3, DAZAP1, C2orf68, ZNF551, F8A1, MAP3K4, DOT1L, STX16, XPO7, TRIM62, HIF1A, ULK2, UBA52, EIF1, SRF,
KBTBD6, PPP2CB, CEP170B, IL2RB, PCNX4, SLC39A1, ZNF263, TOR1B, IL1B, CNTLN, HLA-E, MRPL51, KIFC1, CASK, MYL9, RABEPK, RAB39B, CEPT1, DUSP2, NSMAF, DTL, NOC2L, SLC35E1, SLC38A12, PARG,
TMEM63B, MRTFA, ZNF16, ETFDH, ATRN, ATN1, CCNG1, ZHX1, NFATC4, SPAG1, C1orf115, STT3A, TTC39B, IPPK, DDOST, TBCD, RNF10, MEF2A, GLG1, SENP3, HAS3, RGL2, SLC16A13, ZC3H15, NAA40,
ZNF644, APOBEC3C, MED26, KAT6B, RBM42, NLRP2, PEAK3, PCLAF, CLN8, DIAPH1, FRS3, ZBTB7A, UBE2O, ETNK1, KXD1, LRP3, CASP2, SLC37A3, SH3BP4, REEP3, PCGF3, RMDN3, RAPGEF1, TSPAN4, TSFM,
PLEKHA1, TANC1, ATF7IP, SNAPIN, H2AZ2, SH2B1, GLUL, EZH2, WDFY2, VAMP3, PHF12, CDIPT, TLN2, NIPA2, PAXBP1, BORCS7, SLC39A4, CALHM2, ISYNA1, PTPRG, YARS2, CHCHD4, DIP2A, POLR1G, TBL1XR1,
RBM47, RHOBTB2, SMC4, IRGQ, RNF157, KIF18B, MRPS18B, TTC28, NUP62, MAL2, TBC1D16, MGAT4A, SNX12, SKIC3, ZSWIM4, HIVEP2, API5, PDGFB, TMEM14A, CERT1, TAF13, DESI1, PPP6C, LATS2, GTF2A2,
TPCN2, RPL24, LINS1, CHRNB1, MAP3K7, ZNF678, DPP9, PRICKLE1, PIM1, SURF6, RPA2, TRPS1, PIK3R5, NOTCH2, ZNFX1, ERGIC1, PCDH17, MRPS16, BICD2, SIRT7, ABCC10, AREL1, ADGRG1, SSR4, WDR43,
PEBP1, JMJD6, ARRDC4, HUWE1, PTGES3, LUC7L, MYO18A, RNF25, PET117, ZNF562, PLEKHA5, CCNK, GAREM2, TEX261, ZNF727, PSENEN, SYNJ1, STXBP1, GRPEL1, DST, COX11, HSD17B12, PLAGL2, UFC1, ELOVL7,
EID2, ZNF292, HIVEP1, TMEM209, LMNB2, SIK3, NRF1, NUCKS1, TMPPE, HYCC2, FANCB, EVX1, USP36, LETM2, UQCRH, CRK, MTPN, PPP4R3B, ZNF765, SFSWAP, WDR47, WDR18, ZBTB49, COX6B1, STAG2,
BAIAP3, PHKB, FGF19, ZBTB3, HOXB8, SPTY2D1, MLF2, NLE1, MAST2, CD74, WDR46, FRAS1, PPAN-P2RY11, ZBTB17, ARHGEF11, KYAT1, PLCH1, C6orf47, ARHGEF39, CDC42BPB, DEGS1, PPP4R2, MYO5B, GLRX, DGAT1,
ELK3, PIK3R3, SRGAP3, ACTMAP, TRMT61B, CHD5, ATP8B2, ZNF121, TRIM58, MPRIP, RHOF, FNIP1, RIPOR1, GLE1, ADNP2, CUEDC2, KRT81, LRRK1, H6PD, PARP14, BRD10, MAK16, DNAJB6, P3H4, CSRNP1,
BNC2, STAU2, GOLGA5, DENND5B, SRRT, RAI1, ZNF384, SGK3, SOX4, ECM1, MED10, KCTD10, MSL2, CASP9, USP12, TMEM97, RPL23A, FXYD6, ADRB1, AGAP1, C1QTNF6, MAPK8IP2, SAAL1, NFIC, TAPBP,
SOX12, USP22, FARP2, PABPC1, GCN1, PLPP5, AGPAT4, UEVLD, PCDH1, NUTF2, SLC9A5, IMPDH1, TENT4A, RPS19, ZBTB45, TPX2, CBFB, UBR7, C6orf136, IRF8, AK3, ANO1, LMNA, ZDHHC5, SEC24D,
DIP2C, PPP2R3A, SEPTIN9, ZNF641, VPS41, ATP6V1A, TRMT13, GPAA1, CDK2, GALNS, NDUFA12, TRAF2, USP31, METTL2B, IFNAR2, IRF2BP2, ALG11, BLNK, ATXN10, PIK3R4, PNKD, CCN1, PSME3IP1, DUSP10, FOXN2,
PRPS1, EPDR1, ENSG00000283765, CSTF3, WDR73, ESRP1, LEPROTL1, CALM1, JRKL, DLX4, UTP23, MUC16, EXT2, ATP5F1C, CTDSP2, POLDIP3, BCL2L1, RCC1, PBX4, RERE, PTK2B, HOXC10, PPTC7, LMNB1, CMIP,
NAA50, ZMAT3, GPR83, SUPT6H, HDGFL2, ANKRA2, ACTR2, B4GALT3, TUBGCP4, MYEOV, MELK, PPP1CA, SLC38A1, MAU2, AOC3, ZNF513, STOML2, GBA2, BBC3, HERC2, TKFC, CDK4, UBE2H, SEC61A1, ALDH6A1,
RALGAPA2, CHKB, KMT2B, WIPF2, HYOU1, GNPDA2, LSM14A, GARS1, CCDC32, SF3B4, RFFL, SOS1, ASXL2, CACNA1A, ZKSCAN2, GNG12, CCL3, VARS1, HOXB3, CRYBG3, PCBP2, IGF1R, MGAT5, SALL2, PTGER3,
EPN1, UHRF2, JPT1, RRP1B, TBC1D22B, CLDND1, TSPAN1, XKR7, MICALL1, RPL4, CCDC88A, KRT80, EPN3, TIMELESS, RLF, ARAF, MPLKIP, ANKFY1, MIB1, UBXN11, DHX32, PRKACA, EIF3CL, DYRK1A, CD101,
BLCAP, MAGEA1, GIT1, SKI, CYSTM1, PSMA3, CNST, CENPA, TDG, OLFML2A, KCNG1, PIH1D1, SPATA20, HS2ST1, CLASRP, PAFAH1B3, LENG9, UBE4A, POU2F2, FOXK2, MPP1, FDPS, ZRANB2, RPL37, TGFA,
BUB3, MED12, ZBTB39, CTSC, CLN6, EDEM2, UNC119, VPS54, BAZ1B, USP43, RABGAP1, HAPSTR1, CHML, BPNT2, TRAPPC14, PRPF40A, KCMF1, EEF1AKMT4, SYMPK, SUGT1, TCF7, LIN52, PRRT4, MAGED1, FAM199X,
CPEB4, EVC, HTR7, PRR14, PTTG1IP, EMP2, SLC39A7, COIL, PPP2R2A, JMY, YWHAE, ZKSCAN1, WNK1, SSR3, RIPK2, MYRF, LRRC58, SENP8, SPRED1, UCHL3, ACTR1B, FBRS, ARHGAP12, DKK1, PLCG1,
CCR5, SLC10A3, TMEM68, CCDC6, PCGF5, TRIB1, PDS5A, BMI1, UBXN2B, KHSRP, FAM107B, ZHX2, TMX4, WRAP73, PTDSS1, FOXO3, KCNC4, NUP210, SLC9A7, AKAP12, CNOT3, ADORA1, CORO6, ENSG00000111780, EDC3,
COG4, RAB34, ZC3H6, SERPINH1, ADA, CRIM1, SLC25A23, FBXO30, GRIP1, FZD5, POU6F1, HK1, SRM, C2CD3, GPI, GART, HPS6, ZDHHC6, ZBTB41, TSLIG3A, BRCA1, AHRR, PPCDC, SLC30A1, PSMD2,
TGFBI, ZNF367, ASAP1, RAB33B, MED25, NOP56, MYO9A, VCPIP1, GOLGA2, LARS2, SERPINE2, SLC35A5, TTLL5, PTPMT1, KCND1, NDUFAF4, CAPZA1, SNAP29, RPS14, MBP, STOX2, ARHGAP27, ELOVL6, PDCD7, SLC25A11,
EYA3, LY9, ATF7, ZNF24, SPEN, FCMR, NDUFV2, MARCHF9, GPR37, LAPTM4B, EMSY, SHOC2, RPL15, DHX33, GAS6, TOB2, RBAK, PPARD, EIF2AK3, TNFRSF21, TRIM26, CCDC86, EHBP1, RNF187, TK1,
ACVR2B, WARS1, DOC2A, TTC12, VAMP8, NUP58, ABHD15, POLQ, EREG, ANK3, TRIB2, ZNF579, CHMP4B, C13orf46, C14orf132, LRRC41, SLC35F2, CDCA7, CXCL1, ZBTB20, TMEM267, HDAC11, IL10RB, TMEM145, DVL3,
HACD3, SCAF11, RNF220, TASOR2, S100A14, PJA2, SESN3, P2RY2, ERGIC2, MRRF, UBE2D2, ACSL4, PIK3C2A, ZNF12, LPIN1, SYVN1, JMJD1C, BMPR2, SLC35A4, RPL30, GTF3C4, ARHGAP19, CACNA1H, INO80, PHRF1,
PRKACB, IFIH1, EIF4A3, SH3PXD2B, TMEM131, NALF2, IGBP1, TACC1, KMT2D, GNL3L, PTPN6, RPL28, UHMK1, TSR2, SF3B1, SFPQ, SBDS, ORC5, KIAA0232, SELPLG, MUC5AC, CHST9, ELF4, USP34, PLPP1,
FBXL17, RAB21, FAM167A, REPIN1, STK35, PHB2, FMO2, EXOSC4, CDC42SE1, PRR5L, DDX24, DVL1, PAQR3, TMEM63A, EPRS1, CTDSPL, CYB561A3, ZC3H11B, KMT2C, ZNF532, FASTKD4, PARP15, STYK1, CCNB2, PSMA5,
ICE1, TANC2, CFL1, NR4A2, RPAP1, BSCL2, TMEM222, SACK1G, TBC1D8, ZNF655, DENND11, PIEZO1, CDYL, SUMO3, DOLPP1, SNTB2, MYH10, CCDC71L, NCKAP1, CSNK1A1, RAB30, POFUT4, FLCN, TSPAN14, NF1,
CYB561, RARA, TEX10, CHMP2B, MEPCE, NDFIP1, PARM1, MAP7D1, CDC42EP4, ZNF93, NNT, SC5D, IRF2BP1, MGME1, RELN, JAGN1, APP, TTC5, GMNN, FLOT2, SNW1, HEXA, MRPL37, SNU13, PUM1,
PLGRKT, ORAI1, TNFAIP3, MAFF, RRAGA, RBM28, PEX2, ESD, TGM2, MINDY3, RNF2, NIPSNAP1, BACE1, WDR74, CTNS, PRMT1, RNF208, KLF11, HCCS, IL1R1, NEDD9, CDC25B, INTS11, DNAL1, DHX37,
NBN, ABLIM1, LDAH, CLSTN1, UPK3B, SLC44A2, ATAD2B, SNX2, CNP, ZC3H18, TMEM255B, IL13RA1, MEF2B, PCBP4, EIF4A2, MCFD2, SUOX, RABL3, ARRDC1, MLXIP, OGG1, SMC2, PPP2R5C, PPP2R5D, UBAP2
